Organism: Nakaseomyces glabratus CBS 138
Source: Gene Ontology annotations
Aspect: biological process
Evidence codes: IEA electronic annotation

Genes annotated directly (3):
- CAGL0H04697g: acts upstream of or within, IEA
- CAGL0J07414g: acts upstream of or within, IEA
- CAGL0K04543g: acts upstream of or within, IEA

Further genes annotated to more specific terms (1):
CAGL0L04774g

GO term: transcription elongation by RNA polymerase II
The extension of an RNA molecule after transcription pausing and promoter clearance at an RNA polymerase II promoter by the addition of ribonucleotides catalyzed by RNA polymerase II.
Identifier: GO:0006368
Synonyms: RNA elongation from Pol II promoter; transcription elongation by RNA polymerase II promoter; transcription elongation from RNA polymerase II promoter
Parent terms: is a DNA-templated transcription elongation; part of transcription by RNA polymerase II
Child terms with annotated genes: transcription elongation-coupled chromatin remodeling (3)
